# Deep mucous cells, Gut

Organism: Mus musculus
Source: singleCellBase
Tissue: Gut

Markers, PMID 31235935 (2):
- Cblif (cobalamin binding intrinsic factor)
- Itln1 (intelectin 1 (galactofuranose binding))

Papers: R-spondin-3 induces secretory, antimicrobial Lgr5 + cells in the stomach
